microRNA set: GGGGUUU
Species: Homo sapiens
Database: miEAA, miRBase Seed family mature

microRNAs (1):
- hsa-miR-193b-5p
